MEIS2 (Meis homeobox 2)
Homo sapiens, ChEA3 tissue library, ovary

Content: genes co-expressed with the factor in samples of this tissue

Co-expressed genes (300):
TMCO5B, FNIP2, LST1, FLI1, RPH3A, TCF21, PKNOX2, RP11-797H7.1, SBK1, NAV3, GABRA3, CD300E, PLA2G2C, PTMAP4, MECOM, RAD54L2, ZNF705D, HMGA2, ZNF660, FAM9A, ABHD1, CFAP97D1, ZNF418, CELP, RP11-490H24.5,
AC008686.1, MTHFD2P1, RP11-163E9.2, TREH, BDH2P1, MEIG1, AL365273.1, CTD-2102P23.1, AC013470.8, CARD8, CARM1LP, AL135791.1, PRDX2P2, SPIN2A, HNRNPA1P53, CNPY4, TBL1Y, PLAA, ATAT1, USP17L15, SLC4A5, IL40, MTND1P8, ATF4P3, RP11-603B24.1,
GAPDHP55, PNPLA4, GABRA2, RP11-369G6.2, RPAP1, C1DP4, KBTBD12, MTND5P27, ZNF347, SLC25A6P5, RP11-52B19.10, AL356585.1, AL356585.2, LL0XNC01-116E7.5, RP11-486O13.3, TEX9, OR7E111P, TTLL9, RPS10P20, TRIM63, OR4A48P, ZNF141, NEXN, AZU1P1, GPR101,
RP11-570L14.1, CFAP144P2, AC000374.1, RP13-582O9.6, PGAM1P12, IGHV3-25, RP11-312J18.5, SLC18A1, POLR3GP1, ASMT, RPL12P30, TRAF6P1, PSPN, RP11-46B11.2, RP11-485M7.1, RREB1, RP11-113A11.1, PGAM1P9, RPL7AP73, IGLL3P, BNIP3P37, NOTO, MARCKSL1P2, RP13-75G22.1, RP11-341G5.2,
RBM28, PGAM1P10, RP11-409C19.2, RWDD4P2, SLC35G5, RP11-788M5.3, TAL1, NDUFAF4P1, ASB11, RP11-631M6.2, RP11-266I3.1, ZNF554, RP1-95L4.2, SIRT2, RP11-791G16.2, CTD-3006G17.2, RP3-468K18.7, YBX1P10, RP11-77K12.7, RP11-124D2.7, GEMIN8P4, BLACE, TBX19, RP11-456J20.1, CACNA1E,
LRRC37A5P, SPATA21, RP11-1G11.2, RP3-347M6.2, CCR4, RP11-325E14.5, RP11-126O22.9, VSX1, RNF113B, ZMAT1, MTCO1P11, RP11-229P13.27, RP11-134E15.2, TVP23C, MAP1LC3A, MDGA1, RP1-296G17.3, SIRPD, GAPDHP47, RP11-464D20.2, MDS2, RP11-455G16.1, KARS1P3, CEACAM19, DDX11L9,
DNAJC18, RP11-252A24.2, RP11-757G14.3, CBX1P2, CALCOCO2, ERLEC1P1, PHB1P5, ENPP7P12, BNIP3P27, RP11-56P9.8, ONECUT3, RP11-341N2.5, GNPDA2, TNR, LYPD5, GUSBP5, DCAF1, AC010240.2, RP11-446E24.4, CATIP, ZBTB8OSP2, RP11-292B8.2, AL358113.1, GAPDHP38, ZKSCAN7,
MYL4, PGAM1P6, ST8SIA3, RP11-551L14.4, RP11-474D14.2, KDM3A, HAND2, USB1, LLNLF-187D8.1, CDHR3, TTLL3, ELOCP33, TRBV12-3, RP11-864N7.2, RP11-249L21.4, KCNK17, RP11-145E5.5, SAFB, WASF3, HEYL, C9orf78, USP17L27, USP17L28, USP17L29, USP17L30,
USP17L5, CDK12, GPRASP1, PTCH2, ANKDD1A, DRC11, SUCLG2P4, C20orf96, SPAG8, CCDC13, RP11-386M24.4, KIAA0408, CD300LG, ADCY10P1, ARMC9, HOXC6, NUDT7, COG7, DLGAP4, IFT54, GTF2IP11, GAPDHP70, AP000275.65, PDZD2, MOGAT3,
GPR157, RP11-1099M24.7, GCNT1P1, ACP7, PLXDC1, SCN2B, UBE2MP1, HRH2, AC012501.3, SLC60A2P1, RP11-1415C14.4, FAM8A6P, CAV3, CDH26, TSLIG1, TAS2R43, AC092798.2, FTLP14, FAM177A1, CFAP73, PNLIPRP1, CSNK1G3, SCD5, FBXW12, FES,
AC004158.1, FRMD3, USP17L12, C5AR2, GPM6A, RP11-47I22.4, HSPA8P5, TGFBR3, DPPA3P3, AC067945.3, KCNJ5, ZNF19, NAPSA, AC012454.4, SOCS2, TRIM22, IGSF21, ARMCX4, TIGD3, PTDSS1, RP11-485O14.1, MSS51, RP11-345J4.3, FABP5P11, SPPL2B,
KLK2, GRIP2, NDE1P2, NPM1P27, HSP90AA2P, RPS20P21, TMEM74B, KCNA7, HTRA4, NADK2, PPP4R3C, HERC2P3, MAP1LC3BP1, AC108925.1, LL0XNC01-16G2.1, CFL1P1, POLR3D, ANXA2R, ZSCAN5A, FTLP10, KCNRG, PCDH11X, YBX1P4, CERKL, PATZ1
